Gene set: TG(20:3(5Z,8Z,11Z)/20:4(5Z,8Z,11Z,14Z)/22:2(13Z,16Z))
Species: Homo sapiens
Database: Harmonizome dataset HMDB Metabolites of Enzymes
Link: http://www.hmdb.ca/metabolites/HMDB51219
Set type: metabolite
Association: protein-metabolite associations by manual literature curation
Measurement: association by literature curation

Genes (34):
APOA1, APOA4, APOA5, APOB, APOC3, APOE, CD36, CEL, CES1, CETP, CPT1A, CPT1B, CPT2, DGAT1, DGAT2, LIPA, LIPC, LIPE, LIPF, LIPG, LPL, MGLL, MOGAT1, MOGAT2, MOGAT3,
MTTP, P4HB, PLB1, PNLIP, PNLIPRP1, PNLIPRP2, PNPLA3, PNPLA4, SLC27A1
